Ferric Citrate iModulon
Escherichia coli K-12 MG1655, iModulonDB, dataset precise1k

Regulator: PdhR and HypT and Nac and Crp and Fur and FecI
Function: Ferric citrate transporter; iron uptake under intracellular limitation
Category: Uncharacterized
Overlap with the known regulon: precision 71%, recall 100%
Method: independent component analysis of an RNA expression compendium
Expression variance explained: 0.10%

Member genes:
- entC (b0593): isochorismate synthase EntC [Coenzyme transport and metabolism]
- ubiC (b4039): chorismate lyase [Coenzyme transport and metabolism]
- fecE (b4287): ferric citrate ABC transporter ATP binding subunit [Inorganic ion transport and metabolism]
- fecD (b4288): ferric citrate ABC transporter membrane subunit FecD [Inorganic ion transport and metabolism]
- fecC (b4289): ferric citrate ABC transporter membrane subunit FecC [Inorganic ion transport and metabolism]
- fecB (b4290): ferric citrate ABC transporter periplasmic binding protein [Inorganic ion transport and metabolism]
- fecA (b4291): ferric citrate outer membrane transporter [Inorganic ion transport and metabolism]
